# glycine biosynthetic process

Organism: Macaca mulatta
Source: Gene Ontology annotations
Aspect: biological process
Evidence codes: IBA biological aspect of ancestor; IEA electronic annotation

The chemical reactions and pathways resulting in the formation of glycine, aminoethanoic acid.

Genes annotated directly (4):
- AGXT (alanine--glyoxylate aminotransferase): involved in, IBA; IEA
- AGXT2 (alanine--glyoxylate aminotransferase 2): involved in, IEA
- SHMT1 (serine hydroxymethyltransferase 1): involved in, IBA; IEA
- SHMT2 (serine hydroxymethyltransferase 2): involved in, IEA; IBA

Identifier: GO:0006545
Synonyms: glycine anabolism; glycine biosynthesis; glycine formation; glycine synthesis
Parent terms: is a glycine metabolic process; is a serine family amino acid biosynthetic process; is a proteinogenic amino acid biosynthetic process
